# YY1 (YY1 transcription factor)

Organism: Homo sapiens
Source: ChEA3 tissue library, lymphatic
Content: genes co-expressed with the factor in samples of this tissue

Co-expressed genes (300):
UNC119B DUSP19 LRRC8B CARD14 BPI NUDT3 FBXW8 PPP4R2 JRK RP11-113D6.10 ARHGAP42 ZRANB1 ANKRD20A11P PPFIA1 TBC1D14 Z97634.3 SLC30A5 STX6 PDPK1 FOXK2 L3HYPDH DGCR8 RPS4XP16 BRI3BP BCLAF3
ST3GAL2 EYA4 STXBP5 TMEM26 HNRNPU SRP54-AS1 SHISA6 ZFTA FOXN3 IFNAR2 KNOP1 RPL13 ZNF322 NBPF3 DRC11 CERS6 AMMECR1L ZNF891 SLC71A3P RNF103 ZKSCAN2 GJA5 SUZ12P1 ZNF969P NXPE3
PTEN EIF4ENIF1 FBXL19 CEP164P1 PSPC1 CCDC150P1 ERCC4 PAPLN MOSMO NBPF1 ZC3H6 ZNF710 CCDC197 RP11-211G3.2 ACYP2 CREB1 AMOTL1 AC240274.1 TPTE HAPSTR1 BEND3 CFAP92 PAQR7 ZFP90 RP11-1277A3.2
HEATR3 TRGV2 RP11-382B18.5 DCAF8L2 KIF27 SYNJ2BP OR7E47P CROCCP3 DPY19L4 ARHGEF38 AC213203.1 ZNF518A STRIP1 PDPR KCNJ13 ATE1OSP BAHCC1 AC007875.2 TAF1 UBE2Q2P16 RP11-128B16.5 ADO TAOK1 HSFY2 ZNF839
RP11-407P15.1 AC009120.3 ZNF154 ZNF629 C16orf82 LRP4 RNASE11 H2BC1 R3HDM2 CXorf51B FUT4 ANKRD20A5P RPS21P4 AC005779.2 CTD-2666L21.1 RP11-1223D19.1 RP11-574K11.31 CST13P GALNT7 TRPC5OS PPP1R2 GPR79P TRGV1 XX-FW81066F1.2 TSSK1B
PPP1R2B RP3-511B24.5 TUBA3C FIGNL2 RP11-402G3.5 ALX3 HCG22 DONSON TBC1D2B ANKRD18CP DEFB109D OR2C3 RP5-937E21.8 ROCK1 CTD-2313N18.7 HCG27 SALL2 BAHD1 INHCAP RP11-123K3.4 CATSPERZ SMIM2 AC016582.2 RP11-611O2.3 RP11-402G3.3
AC004381.8 CTB-161M19.2 RP13-33H18.1 RP11-23J9.6 ZBTB45P1 RP11-574E24.3 CTD-2547E10.6 RNY4P13 LINC00674 SCN3A PFN1P4 ZNRF2P2 RP11-346J10.2 MRPL35P3 ABHD16A CCDC196 RP11-303G3.6 PFN1P3 DNAL1 KCNE5 FGF11 GS1-259H13.13 RP11-885B4.2 ADAM7 RP11-6B6.3
CSPG4P11 RP11-505K9.4 NR2E3 RP1-172N19.1 SETMAR AC092835.2 LRRC7 RP11-343C2.7 OBI1 HMGB3P20 TMEM260 AC096579.13 PFN1P6 SBF2 GLUD1P2 FAM236A ZMYM4 UBE2L4 RP11-113C12.4 DEFB109B MNT BDNF PPP1R2P1 AC010547.9 RP11-690I21.3
PGBD4P3 RP11-392E22.5 FER1L5 ZSWIM8 VPS11 TANGO6 MRPS31P4 ENPP7P1 RIOX1 CASP8AP2 GNRHR RP11-262H14.11 RP11-50E11.2 RPL23AP87 MLEC OR5BK1P PKD1L3 FAM238A XXBAC-BPG32J3.20 TDH ZNF133 GPATCH2L CSPG4P5 NUPR2 CSNK1G1
INCA1 RP11-55J15.2 RP1-302G2.5 EFR3B ERVMER34-1 E2F4 KIAA1614 GS1-600G8.4 RP4-614O4.11 CDIPTOSP TRIM26BP NBPF5P PCBP2P1 GAN CCDC179 PRM2 HOXA3 KDM4A RP11-73B2.6 RP11-848G14.2 RPL23AP51 TPTEP1 DENND6A AF011889.5 PARGP1
RP11-84A14.6 RP11-322N21.2 SUGT1P1 DCP1A WASHC2EP SCAMP1 RP3-465N24.5 STXBP4 CTD-3105H18.18 RBBP4P2 C2orf92 POLDIP2 RP11-249L12.1 RFX4 SMURF2P1 BMS1 AC007272.3 CCDC180 SMIM10L2B PDZK1P1 RP11-206L10.8 CD99P1 TEX21P RASA4DP IMPA1P1
MBLAC1 AC008132.13 H1-12P TTC36 BRD3OS RP11-111F5.5 ZBED1 POM121L9P RP11-274B21.13 TTBK2 RP13-210D15.9 GCSHP3 RP11-141C7.2 ZNF813 LRRC37BP1 ALG1L2 RP11-369J21.13 PDP2 BMS1P3 RP11-145E5.5 PARG OR7E126P PSPC1P1 GFOD3P BMS1P4
